Therapeutic Target Database, literature-reported target

Drugs by highest clinical status
Investigative: Acetoacetyl-Coenzyme A (inhibitor); 3-Sulfinoalanine (inhibitor)

Function: This enzyme condenses acetyl-CoA with acetoacetyl-CoA to form HMG-CoA, which is the substrate for HMG-CoA reductase.
EC number: EC 2.3.3.10
Class: Acyltransferase
Synonyms: HMGCS2; HMG-CoAsynthase; 3-hydroxy-3-methylglutaryl coenzyme A synthase 2
Gene: HMGCS2
Target: Hydroxymethylglutaryl-CoA synthase 2 (HMGCS2)
